SIX3
Homo sapiens, Harmonizome dataset Pathway Commons Protein-Protein Interactions

SIX homeobox 3. This gene encodes a member of the sine oculis homeobox transcription factor family. The encoded protein plays a role in eye development. Mutations in this gene have been associated with holoprosencephaly type 2. [provided by RefSeq, Oct 2009] (NCBI Entrez Gene Database, 6496)

Link: http://www.ncbi.nlm.nih.gov/gene/6496
Set type: interacting protein
Association: protein-protein associations from low-throughput or high-throughput protein-protein interaction data
Measurement: association by data aggregation

Genes (8):
EYA1, TLE1, NR4A3, TLE3, PAX6, GMNN, MTA1, TLE5
